Gene list: Microtubule Severing (GO:0051013)
Organism: Homo sapiens
Source: Enrichr library GO Biological Process 2026
Set type: genes annotated to a Gene Ontology biological process
Resource: http://www.geneontology.org/

Genes (9):
- DRC11 (dynein regulatory complex subunit 11)
- DRC11L (dynein regulatory complex subunit 11 like)
- FIGN (fidgetin, microtubule severing factor)
- FIGNL1 (fidgetin like 1)
- FIGNL2 (fidgetin like 2)
- KATNA1 (katanin catalytic subunit A1)
- KATNAL1 (katanin catalytic subunit A1 like 1)
- KATNAL2 (katanin catalytic subunit A1 like 2)
- SPAST (spastin)
